Organism: Homo sapiens
Source: Harmonizome dataset TargetScan Predicted Nonconserved microRNA Targets
Set type: microRNA
Association: target gene-microRNA associations predicted using nonconserved miRNA seed sequences
Measurement: association by computational motif search

Genes (369):
P2RY10, ZNF518A, BRMS1L, SH2D1B, ST8SIA4, GASK1B, FIP1L1, ARL6IP1, ZNF230, SLC4A5, HECTD2, LAMTOR5, TSEN15, CMC1, SGPL1, MACF1, NCKAP1, ITM2B, ZFP36, ABCC6, DIAPH2, TRIP11, STXBP1, EIF1AY, TMEM237,
SLC5A1, TAF9B, RFXAP, SLC17A6, COX5A, TMPRSS11B, MFN1, CRISPLD1, RAD51C, MASP2, IQCK, KRAS, IFIT1B, ACP1, CKAP2L, ACTL6A, TMEM260, PCDH15, HEATR5A, HMCN1, KRT12, CENPK, SCLY, CEP78, FBXL4,
SELENOF, C5orf15, CD164, TMTC4, HECTD4, ASPH, WDR20, POLR3G, GABARAPL1, RWDD4, INS-IGF2, TMEM229A, NEK2, ACBD3, TRIP13, BHMT2, BRD2, DCAKD, GSTM2, PTGR1, SEM1, OBSL1, IGF2, RHOQ, CYP7A1,
DPP4, KRTAP9-9, PAIP1, ELOVL5, CDC14A, SOX17, MGAM, PSME3, MSANTD4, CRYM, MBNL2, XKR6, SELP, WEE1, SAFB, DUSP21, SUPT3H, RAMP3, CD1E, NAT1, C15orf40, UGT3A1, EIF2AK2, PABPC5, MATN3,
ELP1, ITSN1, RO60, BBS7, LARP1B, MAP7, COX20, NDUFAF2, TSGA10, MSR1, SHPRH, CNOT6, IL7, DPY19L3, POT1, BDP1, C7orf57, NUF2, RDX, KIAA0586, CYP2J2, ITPR1, PTPN12, GNS, BHLHE41,
PWWP2A, HLTF, GUCA1B, TMED7, TMEM59, TMEM165, PDK1, ZFAND4, QKI, OTOR, FCGR2A, ZNF716, PPP1R9A, SP110, CEP85L, C5orf47, ABLIM1, MAN1C1, MAST4, WWP2, SORCS3, TYRP1, BACH1, RGL1, DCTD,
NMD3, UBE2E3, BTN2A1, CCDC43, B3GNT5, UBR1, VPS29, DAPP1, BCAT1, SNAPC3, THAP5, SLC44A3, SERPINE3, PDE6C, FGD6, ZDHHC2, MTERF2, PDE6H, RNF7, DZIP1, PRDM4, PDCD1LG2, LCTL, ANKDD1A, FRMD4B,
NDUFV3, CHM, GCH1, PKD2, ICA1L, AIRIM, SLC35A3, CYSRT1, CDO1, ACADM, BAG2, CHMP1B, RBMXL1, ASPN, AGTPBP1, SMC5, SRGN, NFE2L3, OPALIN, ZNF417, FECH, CDH20, SEMA4D, SCP2, TJP1,
SPICE1, ZNF215, PARP15, CREBZF, RNF135, ERC2, TNFRSF19, MCF2L2, AMER2, ZNF263, WDR33, SNX1, BMP3, TRRAP, ANK1, ZYG11B, COQ5, GORAB, RADX, SFRP2, CHRNA1, SEC23A, GLT8D2, C1orf115, NDUFB4,
PIGY, SMARCAD1, SPDYE6, CSTA, TRIM67, DIPK1A, TCFL5, STAM, RBMXL2, PF4V1, SPDYE3, FZD6, LPP, HSPD1, CRNKL1, THEMIS, TP63, LSM5, CELF2, PCDHB13, CAV2, ATF1, EPB41L5, PRCP, MGST3,
PAPSS2, RBMXL3, DPYD, SPDYE1, GUCY1A1, FJX1, ZNF420, ANGEL1, CPSF7, FSHB, STX12, LNX2, ZNF879, SNAP23, PPP1CB, HMGCS1, PCLO, FBXO28, SELENOK, SPDYE5, CUL2, STAU2, SLC15A1, ZNF43, SPO11,
IL13RA1, RAB8B, DUT, TKTL2, TRIB1, TM7SF3, ANKMY2, R3HDM2, SYT1, N4BP1, SKIDA1, ELP2, CDH26, SARAF, TAP2, CSTF3, TCF4, HSFY1, CD84, YAP1, HSFY2, PPIL3, SRR, TULP4, PCMTD2,
MRPS30, LAMA4, ETFRF1, GAPT, NAA50, ADAMTS6, BBS1, PLEKHM3, OLFML2A, OBI1, MISO1, NFKBIZ, MORC3, MS4A7, TCERG1, CYB5B, VTI1A, MCU, C8B, PKIA, TMSB4Y, AFAP1, P2RY12, MUC17, LYPLAL1,
LATS2, PHF20, CEP44, CATSPERT, PABIR3, RPL35A, TEK, DEMA1, IRAK4, C4orf46, RAPGEF6, PRPF4, MAGEB4, DCP2, CER1, MRPL30, SNHG28, STAT1, EIF4B, HORMAD1, MRPL57, SLC26A7, ANO6, CHMP2B, ETS1,
ACTR6, DENND4C, PSMA8, ZC4H2, MMP16, RP2, CTU1, ENSA, C5AR1, CCDC144NL, MAPK9, COL8A2, RFC5, LMBR1, UBE2W, PLXNC1, SMAD2, PNN, MAP3K4

Set: hsa-miR-548ai
Link: http://www.targetscan.org/cgi-bin/targetscan/vert_70/targetscan.cgi?mirg=hsa-miR-548ai
